Organism: Bos taurus
Source: Gene Ontology annotations
Aspect: biological process
Evidence codes: IBA biological aspect of ancestor; IEA electronic annotation; ISS sequence or structural similarity

Genes annotated directly (4):
- TPPP2 (tubulin polymerization promoting protein family member 2): involved in, ISS
- CLXN (calaxin): involved in, ISS; IEA
- KIF9 (kinesin family member 9): involved in, IEA
- CFAP206 (cilia and flagella associated protein 206): involved in, ISS; IBA; IEA

Further genes annotated to more specific terms (10):
TACR2, RNASE10, CFAP69, TACR3, PRDM14, OR4M1, IRGC, DEFB1, IQCF1, TACR1

GO term: regulation of flagellated sperm motility
Any process that modulates the frequency, rate or extent of flagellated sperm motility.
Identifier: GO:1901317
Parent terms: is a regulation of cilium movement involved in cell motility; is a regulation of reproductive process
Regulates: regulates flagellated sperm motility
Child terms with annotated genes: positive regulation of flagellated sperm motility (10)
